Organism: Mus musculus
Source: miEAA, miRPathDB GO Cellular component mature

microRNAs (9):
mmu-miR-126a-5p, mmu-miR-1932, mmu-miR-291a-5p, mmu-miR-291b-5p, mmu-miR-3058-5p, mmu-miR-3080-3p, mmu-miR-33-5p, mmu-miR-450a-5p, mmu-miR-532-5p

microRNA set: protein-containing complex
